PMC4384327-12859 2014 432 MOESM6 ESM.pdf-6-JUND JUND
Homo sapiens, Enrichr library Rummagene transcription factors

Study: PMC4384327
Set type: gene sets mined from supplementary tables of open-access papers
Resource: https://rummagene.com/

Genes (66):
RNF32, TP53BP2, MAPKAPK2, DNMT1, KLK13, BABAM1, PRRC2A, NR3C1, HSD17B3, CAPZA1, ITPR2, SPTAN1, FBXO25, SERPINB9, HSPE1, YWHAB, ADD1, RYK, UCHL5, NUDT1, H2AC8, GANAB, NR5A1, DNM1, GRIN2B,
SMC3, MDM4, NFATC3, GSR, NCK1, HDAC7, SERPINA5, MRPS31, PLD2, CETN3, MAST1, IFT57, RPL10L, FHL5, AIFM1, DLG1, ATF4, H2AC4, LPAR2, PAFAH1B3, ANXA2, SMARCD3, ADAM9, PPIB, BRF2,
PPP2CA, SOD1, DGCR8, HTRA2, PKN1, ITPR3, TCP1, PCID2, ANXA2P2, BAZ1B, RAP1A, BARD1, YWHAG, MYD88, SARNP, CDC73
